# autosomal dominant limb-girdle muscular dystrophy type 3

Organism: Saccharomyces cerevisiae S288C
Source: Alliance of Genome Resources disease annotations
Evidence codes: IEA electronic annotation; IMP mutant phenotype; ISS sequence or structural similarity

An autosomal dominant limb-girdle muscular dystrophy that has material basis in heterozygous mutation in the HNRNPDL gene on chromosome 4q21.

Associated genes (2):
- HRP1 (Hrp1p): implicated, IMP PMID:24647604; ISS based on HNRNPDL (Hsa) PMID:24647604
- NOP13 (Nop13p): implicated via orthology, IEA based on HNRNPDL (Hsa)

Identifier: DOID:0110306
Synonyms: autosomal dominant limb-girdle muscular dystrophy type 1G; LGMD1G; muscular dystrophy limb-girdle type 1G
Parent terms: is a autosomal dominant limb-girdle muscular dystrophy
